Organism: Homo sapiens
Source: Enrichr library GO Biological Process 2026
Set type: genes annotated to a Gene Ontology biological process
Resource: http://www.geneontology.org/

Genes (14):
AZGP1 HFE HLA-A HLA-B HLA-C HLA-E HLA-F HLA-G RAET1E RAET1G RAET1L ULBP1 ULBP2 ULBP3

Gene set: Ag Proc and Presentation of Endogenous Pep Ag via MHC Class I via ER Pway, TAP-ind (GO:0002486)
